# JDP2 (Jun dimerization protein 2)

Organism: Homo sapiens
Source: TransmiR v3, ChIP-seq

Level 1: binding at a predicted promoter (1):
- hsa-mir-12119

Level 2: binding at a promoter supported by high-throughput data (2):
- hsa-mir-4485
- hsa-mir-616
